Organism: Rattus norvegicus
Source: miEAA, KEGG mature

microRNAs (17):
- rno-miR-133a-3p
- rno-miR-26b-5p
- rno-miR-16-5p
- rno-miR-290
- rno-miR-30e-5p
- rno-miR-322-5p
- rno-miR-1-3p
- rno-miR-29a-3p
- rno-let-7a-5p
- rno-miR-133b-3p
- rno-miR-146a-5p
- rno-miR-30c-5p
- rno-miR-30a-5p
- rno-miR-652-3p
- rno-miR-155-5p
- rno-miR-181d-3p
- rno-miR-34a-5p

microRNA set: Apelin signaling pathway
